membrane invagination
Mus musculus, Gene Ontology annotations

The infolding of a membrane.

Identifier: GO:0010324
Parent terms: is a membrane organization
Child terms with annotated genes: engulfment of target by autophagosome (1); plasma membrane invagination (56)
Aspect: biological process
Evidence codes: IBA biological aspect of ancestor; IDA direct assay; IEA electronic annotation; ISO sequence orthology

Genes annotated directly (6):
- Chmp2a (charged multivesicular body protein 2A): involved in, IEA; ISO
- Fcho2 (FCH domain only 2): involved in, IDA PMID:20448150
- Fnbp1l (formin binding protein 1-like): involved in, IBA; ISO
- Hgs (HGF-regulated tyrosine kinase substrate): involved in, IEA; ISO
- Snx3 (sorting nexin 3): involved in, ISO
- Wasl (WASP like actin nucleation promoting factor): involved in, ISO

Further genes annotated to more specific terms (57):
- Msr1 (macrophage scavenger receptor 1)
- Abca1 (ATP-binding cassette, sub-family A member 1)
- Ighg3 (Immunoglobulin heavy constant gamma 3)
- Fcgr3 (Fc receptor, IgG, low affinity III)
- Itgb2 (integrin beta 2)
- Sirpa (signal-regulatory protein alpha)
- Timd6 (T cell immunoglobulin and mucin domain containing 6)
- Sh3bp1 (SH3-domain binding protein 1)
- Ighg2c (immunoglobulin heavy constant gamma 2C)
- Fcer1g (Fc receptor, IgE, high affinity I, gamma polypeptide)
- Treml4 (triggering receptor expressed on myeloid cells-like 4)
- Clcn2 (chloride channel, voltage-sensitive 2)
- Snx33 (sorting nexin 33)
- Smurf1 (SMAD specific E3 ubiquitin protein ligase 1)
- Arhgap12 (Rho GTPase activating protein 12)
- Xkr7 (XK related 7)
- Trem2 (triggering receptor expressed on myeloid cells 2)
- Becn1 (beclin 1, autophagy related)
- Ighg1 (immunoglobulin heavy constant gamma 1 (G1m marker))
- Mfge8 (milk fat globule EGF and factor V/VIII domain containing)
- Adgrb1 (adhesion G protein-coupled receptor B1)
- Spire1 (spire type actin nucleation factor 1)
- Spire2 (spire type actin nucleation factor 2)
- Itgam (integrin alpha M)
- Snx18 (sorting nexin 18)
- Ighg2b (immunoglobulin heavy constant gamma 2B)
- Gsn (gelsolin)
- Timd2 (T cell immunoglobulin and mucin domain containing 2)
- Havcr1 (hepatitis A virus cellular receptor 1)
- Bin2 (bridging integrator 2)
- Fcgr1 (Fc receptor, IgG, high affinity I)
- Clcn3 (chloride channel, voltage-sensitive 3)
- Arf1 (ARF GTPase 1)
- Marco (macrophage receptor with collagenous structure)
- Arhgap25 (Rho GTPase activating protein 25)
- Aurkb (aurora kinase B)
- Plk1 (polo like kinase 1)
- Xkr6 (XK related 6)
- Xkr4 (XK related 4)
- Cdc42 (cell division cycle 42)
- Xkr8 (XK related 8)
- Ighg2a (immunoglobulin heavy constant gamma 2A)
- Rhoa (ras homolog family member A)
- Aif1 (allograft inflammatory factor 1)
- Snx9 (sorting nexin 9)
- Gulp1 (GULP, engulfment adaptor PTB domain containing 1)
- Ighg (Immunoglobulin heavy chain (gamma polypeptide))
- Alkbh4 (alkB homolog 4, lysine demethylase)
- Rac1 (Rac family small GTPase 1)
- Elmo1 (engulfment and cell motility 1)
- Thbs1 (thrombospondin 1)
- Myh9 (myosin, heavy polypeptide 9, non-muscle)
- Megf10 (multiple EGF-like-domains 10)
- Fcgr2b (Fc receptor, IgG, low affinity IIb)
- Clec7a (C-type lectin domain family 7, member a)
- Timd5 (T cell immunoglobulin and mucin domain containing 5)
- Vamp7 (vesicle-associated membrane protein 7)
